# card11

Organism: Homo sapiens
Source: Harmonizome dataset GeneRIF Biological Term Annotations
Set type: biological term
Association: gene-biological term associations from literature-supported statements describing functions of genes
Measurement: association by literature curation

caspase recruitment domain family, member 11. The protein encoded by this gene belongs to the membrane-associated guanylate kinase (MAGUK) family, a class of proteins that functions as molecular scaffolds for the assembly of multiprotein complexes at specialized regions of the plasma membrane. This protein is also a member of the CARD protein family, which is defined by carrying a characteristic caspase-associated recruitment domain (CARD). This protein has a domain structure similar to that of CARD14 protein. The CARD domains of both proteins have been shown to specifically interact with BCL10, a protein known to function as a positive regulator of cell apoptosis and NF-kappaB activation. When expressed in cells, this protein activated NF-kappaB and induced the phosphorylation of BCL10. [provided by RefSeq, Jul 2008] (NCBI Entrez Gene Database, 84433)

Genes (13):
- BCL10 (BCL10 immune signaling adaptor)
- CARD11 (caspase recruitment domain family member 11)
- CD79B (CD79b molecule)
- CHUK (component of inhibitor of nuclear factor kappa B kinase complex)
- EIF4A1 (eukaryotic translation initiation factor 4A1)
- IKBKB (inhibitor of nuclear factor kappa B kinase subunit beta)
- MALT1 (MALT1 paracaspase)
- MYD88 (MYD88 innate immune signal transduction adaptor)
- NFKB1 (nuclear factor kappa B subunit 1)
- TNF (tumor necrosis factor)
- TNFAIP3 (TNF alpha induced protein 3)
- TNIP1 (TNFAIP3 interacting protein 1)
- TNIP2 (TNFAIP3 interacting protein 2)
